Organism: Homo sapiens
Source: Enrichr library DisGeNET
Set type: genes associated with a disease
Resource: https://www.disgenet.org

Genes (89):
DCAF1, ACE, SNCA, AHSA1, RPAIN, HSPB3, PSEN1, NR1I2, FCGR3B, BTF3P11, VDR, LSAMP, CRK, CCL3, GBA3, UGCG, RIPK3, GLB1, HDAC9, CD34, MAPK1, CXCR4, PSAP, TFAP2A, POLDIP2,
GNE, ACP5, AGFG1, CLN8, CD1D, RNASE1, CBLL2, IGH, MPRIP, GLA, DNM1, CTSK, GBA1, F2R, CFTR, TFEB, SLC52A2, SLC25A1, PRKN, CD14, CCL18, TNFRSF11B, CHIT1, MUL1, SMPD1,
HEXA, IL6, CHI3L1, GRAP2, RALBP1, CAMP, APRT, GBA2, OPA1, RNF19A, CTSB, OGA, HSPB2, SCARB2, LAMP1, HSP90AA1, BGLAP, PWAR1, LRRK2, TNF, CCR5, ITCH, SH2D1A, RIPK1, FCGR3A,
DNAJB11, LAMP3, GJB2, CD63, MAPK14, AVPR2, APCS, THBS3, MTX1, HSPB1, SPP1, HFE, TCP1, AIMP2

Gene set: Gaucher Disease
